# Becker Muscular Dystrophy

Organism: Homo sapiens
Source: Enrichr library DisGeNET
Set type: genes associated with a disease
Resource: https://www.disgenet.org

Genes (42):
- ALDH7A1 (aldehyde dehydrogenase 7 family member A1)
- ALOX12 (arachidonate 12-lipoxygenase, 12S type)
- ALOX15 (arachidonate 15-lipoxygenase)
- ANO5 (anoctamin 5)
- BEST1 (bestrophin 1)
- CAPN3 (calpain 3)
- CAV3 (caveolin 3)
- CCL2 (C-C motif chemokine ligand 2)
- CD4 (CD4 molecule)
- CLCN1 (chloride voltage-gated channel 1)
- CPED1 (cadherin like and PC-esterase domain containing 1)
- CREB1 (cAMP responsive element binding protein 1)
- DAG1 (dystroglycan 1)
- DECR1 (2,4-dienoyl-CoA reductase 1)
- DMD (dystrophin)
- DNM2 (dynamin 2)
- DYSF (dysferlin)
- FKRP (fukutin related protein)
- FN1 (fibronectin 1)
- FST (follistatin)
- GK (glycerol kinase)
- HLA-DMB (major histocompatibility complex, class II, DM beta)
- LMNA (lamin A/C)
- MB (myoglobin)
- MIR31 (microRNA 31)
- MYF6 (myogenic factor 6)
- NOS1 (nitric oxide synthase 1)
- POSTN (periostin)
- RSPO3 (R-spondin 3)
- SGCA (sarcoglycan alpha)
- SGCB (sarcoglycan beta)
- SGCD (sarcoglycan delta)
- SGCG (sarcoglycan gamma)
- TCAP (titin-cap)
- TGFB1 (transforming growth factor beta 1)
- TNF (tumor necrosis factor)
- TRIM32 (tripartite motif containing 32)
- TTN (titin)
- UTRN (utrophin)
- WNT16 (Wnt family member 16)
- XG (Xg glycoprotein (Xg blood group))
- ZMPSTE24 (zinc metallopeptidase STE24)
